# TET2 (tet methylcytosine dioxygenase 2)

Organism: Homo sapiens
Source: ChIP-Atlas target genes
Method: ChIP-seq peaks within 1 kb of the transcription start site, averaged over public experiments; at most 1,000 genes are listed

Genes ranked by mean peak score (1000):
SPATC1L, MTRNR2L8, FBH1, ANKRD16, MTRNR2L2, SP2, SLC25A25, NAIF1, RFX1, ZNF687, PGK1, TUBD1, RPS6KB1, ACAP2, DNM2, LRCH4, FBXO24, DCAF7, CIC, XRCC5, NLK, MRPL45, RAB5B, TRIM37, BCAS3,
ZSWIM3, ACOT8, H2AZ2, TMEM60, PHTF2, ADI1, ABHD2, TRAF2, EVI5L, HNRNPL, TOM1L2, DRC3, DENR, SP1, GLRX5, OSBP, HIF1A, TEPSIN, NDUFAF8, PRELID3B, ANKRD26, ATP5F1B, IFT27, FLAD1, HBP1,
RGPD1, RGPD2, EIF2AK3, PARD6B, SIX5, MAF1, PABPN1, ZMYND8, ZFYVE21, XRCC3, CENPA, GATAD2A, DNAJA3, XRCC2, AGPAT1, TMEM160, SLX4, HNRNPC, PRKACA, RAB35, ANKHD1-EIF4EBP3, ANKHD1, TOM1, BANP, HIP1,
ACTN4, THOC3, POLR2J3, SPRTN, EXOC8, PRMT2, PREB, RNF5, STIP1, THAP12, GVQW3, DYNC2I1, SLC6A6, NBPF1, OGDH, ZNF217, ABCF3, ABCA3, PPP6R1, SLC25A19, NPRL3, CGGBP1, ASNSD1, ASDURF, ZSWIM1,
PAIP2B, KDM4B, KHSRP, SMARCA4, HACL1, BTD, GRB2, EHMT1, HSPB6, HEMK2, STT3A, KAT6B, PPM1K, ZNF654, OSBPL2, LRRC27, SUGP2, ARMC6, PROSER3, C10orf88, KHDRBS1, SDHA, CCDC127, EIF4A1, ANGEL1,
CYTH2, ZMYM5, FAM220A, ZSCAN32, ZNF174, NELFCD, TTLL5, ERG28, ZNG1E, ZNG1C, NFATC2IP, PHF12, TDRKH, POLA2, AK2, RHPN1, SLX1B, SLX1A, BOLA2, STK32C, POR, EEF1A1, TSEN2, PDRG1, NOTCH2NLC,
BOLA2B, SH3YL1, VAPB, GPR108, KCTD7, PTPN4, ZMYM2, TOMM40, MTMR12, FRMD5, WDR4, TBC1D10B, MYPOP, MAN1B1, ZNF595, KDM8, CRTC1, SPDYE14, SPDYE10, TXNDC16, GPR137C, ELMO2, CDR2, PPP2R1A, MRPL34,
RANBP3, HIBADH, SRSF10, ANP32E, TDRD7, NFE2L1, KAT7, ACP1, RAB18, MYL11, ENSA, PGAM1, KMT5B, PODNL1, DAGLB, PITPNB, HBS1L, ENTPD6, ZSWIM4, ARF1, TOLLIP, LUC7L2, KMT5C, NAGK, LENG1,
POLR2J, TMEM94, BOLA2-SMG1P6, FADD, NUMB, FKBP1A, PRMT1, POM121, NOTCH2NLA, CSDE1, GMCL1, FMC1-LUC7L2, FMC1, NOTCH2, AMZ2, CNOT3, RABIF, PTTG1IP, YIF1A, LSM14B, INTS3, RPS16, TSACC, CCT3, ZBTB3,
PPP4R3B, NGDN, CENPBD1P, ALKBH7, DCAF15, HSP90AA1, EIF5, BNIP3, CDK12, NCOA3, MPV17L2, GNA12, ZNG1F, SPDL1, ASXL2, LOC100287896, LIPT2, APC, SPSB3, PUF60, JPT2, CCT7, MOK, PSMD6, PRADC1,
POLRMT, SELENOI, ADGRF3, ZNF12, SAFB2, SAFB, RPUSD3, KIN, ATP5F1C, MEAK7, CSNK1A1, TMEM250, TMEM9, JUP, BLOC1S4, TMEM53, ARMH1, FBXO31, WIPI1, DCLRE1B, AP4B1, EIF4H, NUP214, PKNOX1, ISOC2,
FAM24B, G3BP1, HNRNPH1, PPM1D, ARRDC4, CASTOR2, CANX, ZC3H8, AKAP1, SLC25A11, RNF167, SMIM14, RAD21, SLC25A42, MAP2K2, GTF2H3, EIF2B1, DCUN1D4, POFUT2, SDE2, LSM4, SARS1, NDEL1, MAP1LC3B, TCERG1,
TSLIG3A, DTX2, USP32, ARHGAP39, NOMO3, LOC100289561, MTCH2, NOB1, RSBN1L, CCDC150, GDPD1, PRC1, MBTPS1, DIDO1, KIF22, NUP50, SNRNP25, POLR3K, MIS18A, E2F6, OSER1, MLH1, EPM2AIP1, SPAG7, PRRC2B,
MYL5, ATP5ME, PPP1CB, ATP6V1C1, RAD23B, NOTCH2NLB, GSN, CKLF-CMTM1, CKLF, NOMO2, PIGX, CEP19, TBC1D5, TDP2, ACOT13, TMED3, RRP1, CCDC93, SPRYD3, PFDN4, GAGE2C, GAGE2B, GAGE2A, NRBF2, SH3BGR,
RPLP0, GSPT1, ANKRD39, BAZ1B, SLC2A11, PC, RAB10, FRYL, CEP20, DNAJC5, POP7, ZC3H18, NF2, STAT2, OSCAR, NDUFA3, SNRNP70, RBM17, KIFAP3, GTF3A, ORC2, CHD6, UBA52, KCTD13, CHLSN,
BCL2L1, UVRAG, NOMO1, ZC3H15, POMZP3, FAF2, EIF2B2, WIPI2, EHBP1, RTN3, TMEM45A, RAB11B, PDCD6, RAB3A, ATG7, CAPN7, TRIP4, YWHAQ, DHDDS, CCDC61, TMEM120B, SNAP47, RFWD3, PAPOLA, C6orf136,
FANK1, TUBB4B, PKM, SEC31A, EID1, PNKD, ATP6V1G1, TMEM43, CHCHD4, ZNF576, IRGQ, GTPBP10, BBS2, IREB2, CEP131, ACAD9, TMED4, EFHC1, MTF2, STRADA, OTULIN, C1orf74, NBEAL1, XPO1, FMNL3,
RAB14, PDE4DIP, GID8, ACYP1, ANKRD24, MLST8, DLGAP4, RUVBL1, SIPA1L1, EIF4G1, RPL18A, EIF2S2, ZNF141, BRK1, LCA5L, EIF2D, PUM2, CHMP7, CCDC146, PSAP, SPTLC1, MARS2, ADPGK, RNF32, ZC3H6,
RALGAPB, RAB40B, CDT1, ZCCHC4, JMJD4, TMEM65, PPP6R3, TIAM1, OARD1, NFYA, VDAC3, STARD10, MARCHF7, SKA2, PRR11, KMT2A, RPP38, LAMTOR3, FICD, DCAF5, USP10, ATP5MJ, GTF2IRD2B, ARF4, RTF2,
AFTPH, RPL13A, BLOC1S5, HHIPL1, PRKAB1, SF3B1, CAPN5, LSS, RTRAF, ZNF652, MROH1, FIP1L1, ATP6V0D1, RBM15, TRMT61B, MRTFA, DDX19B, NUF2, SEC14L1, CCDC86, TCF19, TAX1BP3, PPME1, NDUFA8, MORN5,
EMC6, CCHCR1, C2CD3, RABEP1, ESRRA, SLC3A2, SHTN1, SCAI, GLCE, ATP5MC2, STK11, PMS1, ORMDL1, MACROD2, PAGR1, MTG1, RNF149, PTK2B, PLD3, MKNK1, VPS13A, TRIM35, TMEM170A, VPS13C, CYRIB,
SLC6A9, SEPTIN9, AKAP13, SYNGR4, DMWD, ZHX3, TFRC, ATG9A, ANKZF1, NPM1, GZF1, CTAGE8, CTAGE4, ATP6V0E2, ALG8, TAF12, DNAJC25-GNG10, DNAJC25, DAPK3, AKTIP, KMT5A, RNF34, NAPG, RTL10, GNB1L,
POLG2, ZBTB43, IFI27L1, DDX24, MAP2K1, EPS15L1, HNRNPH3, TMX1, PPIA, PAPSS1, ZNF84, SPTLC2, ANKRD54, C15orf40, SF3B2, PABIR1, HSPA2, WDR43, UBP1, MYH9, TOP6BL, KYAT1, ARMC2, FAM76A, TERF2IP,
KARS1, SUV39H2, GFPT1, TMEM219, MRPL10, LRRC46, CAMTA1, DYNLT2B, PPP1R3F, MED26, DNAJB2, NDUFS8, FLYWCH1, PTPN1, CYCS, DAD1, GATD3B, GATD3, SIVA1, STK4, MED13, STX5, COQ7, PCNX3, RUMY1,
YPEL2, XRCC1, HINFP, PTK2, ALKBH5, FAM133B, TMEM127, CIAO1, C19orf47, HDGFL2, TMEM14B, EXOSC5, BCKDHA, GDF5, DIP2A, SIRT6, SAMHD1, KDM2A, CLIC4, RAD18, MAP3K3, ATP5F1E, NANP, IP6K1, TCF3,
RNFT1, FAM227B, DTWD1, CTAGE9, VPS26B, NCAPD3, FAM120B, CKS2, SCARB1, TRNAU1AP, SVOP, SYCE2, TRAM1, MRS2, KCTD16, EEF1E1, ATG16L1, ZNF718, SMARCD2, RHEBL1, MRPL28, ZC3H14, TTC23, LRRC28, AAMP,
SEPHS2, FRA10AC1, BMF, CCNT2, PPP2CA, ZNF451, SYNRG, SNAP29, PI4KA, DSN1, UBE2C, UPF1, MRPL54, ERCC2, CCDC85C, USP14, RBAK-RBAKDN, RBAK, DHCR7, MOB4, HOOK1, CYB5A, MTHFSD, HAUS5, ZNG1B,
HYCC1, CRB1, ADCK5, UBXN7, RAB40C, LMTK2, AATF, MBD4, IFT122, RSRP1, GAGE12F, ZNF443, TMEM116, NOL11, MSMO1, ERP29, EEF1AKMT1, MRPS23, ADAM10, TRMO, STAT1, MTHFD1, ERI3, ASCC1, TMX3,
RAB39A, CCDC102B, CAPZA2, USPL1, HMGB1, AP1S1, STX12, P3H1, SLC25A32, POLN, HAUS3, GFOD2, EIF2S1, DCAF13, ATP6V1D, GBF1, TRIM33, RBM12B, MFSD8, DOLPP1, ABHD18, COQ8A, ZCCHC14, HSPD1, GID4,
ATPAF2, ESCO1, MAPKAP1, HERC3, WFS1, LOC100421372, ISCU, HSPA14, CDNF, SQLE, PDIA6, TMEM175, SPC24, GAK, TAF1B, SGO2, KLHL25, CLN5, SAYSD1, ZNF691, ERI1, SPECC1L, GPATCH8, GLIS1, KCTD2,
ATP5PD, CXorf38, MAGI3, SLTM, UBFD1, EARS2, AP2A1, KLF5, KIAA0513, ERLIN1, SRPRB, PBLD, CTAGE6, GUK1, DYNLRB2, TOP1, TMEM141, DBI, C2orf76, SLC15A4, NEMP1, CEP250, POMT2, IBA57, GSTZ1,
SRD5A1, PGRMC2, UTP23, ZNF83, S100A4, POTEH, WDR20, LDHA, INPP5B, CELF1, ABCC6, GAN, SLC37A4, ZNF778, PARK7, ACOX3, METTL15, KIF18A, ZNF638, SSR4, IDH3G, WWOX, TRAPPC2L, GALNS, ALAD,
MLH3, PPA1, CEP68, COP1, SBNO1, CHFR, HSPE1-MOB4, HSPE1, CALCOCO1, UNC79, HSPA5, SAMD8, COPS7A, ABRAXAS1, PURB, ZNF302, GTF2A1, CCDC15, TAOK2, PRDX1, LARP4B, ERGIC3, DENND2C, OXNAD1, DPH3,
FAM219A, DNAI1, SFXN5, ANO10, UBE4A, TUFT1, SMARCC1, HERC4, PCGF1, EID2, URM1, RMI2, PANK2, PACSIN2, SCAMP5, MVK, ADRM1, OCIAD1, ZDHHC12, MRPL55, IARS1, ACTR1A, SART1, PRMT9, YARS1,
S100PBP, CDCA4, PCMT1, ABCA7, RNASEH1, PNPLA8, MCRS1, CIPC, PRDM4, KATNIP, GTF3C1, HGS, DNAJC27, ARL16, RPL8, MXD4, B3GALNT2, SERP1, EIF2A, CRKL, MPHOSPH6, TBL3, TRAFD1, PCMTD2, NXT1,
GPHRA, GAGE7, GAGE6, GAGE5, GAGE4, GAGE12I, GAGE12B, ADSS2, ERCC6L2, PKD1, HLTF, MYH14, DHODH, ANXA4, RDM1, AHI1, PXMP2, POLE, FANCD2, CNIH1, POLR3B, BTRC, ZSCAN20, SMG5, BDKRB2,
ANAPC16, ACYP2, SPAG9, SELENOT, ZC3H3, PXMP4, HEATR6, WDHD1, SOCS4, RABGEF1, MTRNR2L9, SETD5, RNF121, LOC100133315, NPAS4, CHAC1, PGP, CCSER2, CTAGE15, TMEM222, SDHAF2, DYNC1H1, CPSF7, ZNF77, RAB4B,
MDM2, ERCC6, WDR1, SNAPC3, SRSF1, RCOR1, SNX17, EIF2B4, SMG9, MPC2, DCAF6, TESK2, TMEM63B, MRPL14, NAMPT, XPO5, POLH, ZBTB17, GPAM, GOLGA5, SECISBP2L, PLA2G12A, GOLGA1, CDK5RAP3, MTOR,
RPIA, CAP1, TULP3, MYCBP, APPBP2, PDPR, SKIC2, PSMD5, NELFE, PPIL4, MRPL44, WRNIP1, SYVN1, RNF19A, HPD, SIKE1, PPP2R5A, TNRC6B, TENT5C, CNOT4, ZNF706, ZNF574, OTUD6B, MCOLN1, RGS9BP,
TMEM71, SLC25A3, PHF20L1, XPC, LSM3, FOXK2, KCNAB2, MCL1, XPOT, SAP18, MLLT1, GPSM3, ACTR2, TRIM45, NCBP2AS2, NCBP2, TCF25, INO80C, COPS7B, CAND1, NET1, KANK1, TRAF7, DDI2, STAG1
